# Bulbar palsy

Organism: Homo sapiens
Source: DisGeNET, all sources
Class: Disease or Syndrome

Score 0.3 or more (1):
SLC52A3

Score 0.1 to 0.3 (43):
ACTA1 ABCD1 AR ARSA CACNA1A CHAT CHRNA1 CHRNE COL13A1 DES FUS GSN MECP2 MYH7 MYO9A NEB RYR1 ATXN1 SCN8A SLC18A3 SLC25A1 SNAP25 VAMP1 TK2 TPM2
TPM3 VCP CNTNAP1 SQSTM1 PLAA MATR3 TARDBP TBK1 TRPM7 LMOD3 SELENON SLC5A7 SLC52A2 SYT2 C9orf72 DOK7 AGRN CHCHD10

Score below 0.1, mostly text-mined (4):
- CSF2 (colony stimulating factor 2)
- IGFALS (insulin like growth factor binding protein acid labile subunit)
- LAMC2 (laminin subunit gamma 2)
- SOD1 (superoxide dismutase 1)

UMLS: C4082299
